Abnormal Cerebral Cortex Pyramidal Cell Morphology MP:0009969
Mus musculus, Enrichr library MGI Mammalian Phenotype Level 4 2024

Set type: genes associated with a phenotype
Resource: http://www.informatics.jax.org/

Genes (25):
- Abi2 (abl interactor 2)
- Abl2 (ABL proto-oncogene 2, non-receptor tyrosine kinase)
- Atp6v0a1 (ATPase, H+ transporting, lysosomal V0 subunit A1)
- Braf (B-Raf proto-oncogene, serine/threonine kinase)
- Cdk5r1 (cyclin dependent kinase 5, regulatory subunit 1)
- Chl1 (cell adhesion molecule L1-like)
- CHRFAM7A
- Cntn6 (contactin 6)
- Dnajc30 (DnaJ heat shock protein family (Hsp40) member C30)
- Dyrk1a (dual-specificity tyrosine phosphorylation regulated kinase 1a)
- Fgf2 (fibroblast growth factor 2)
- Foxg1 (forkhead box G1)
- Gm2a (GM2 ganglioside activator protein)
- Jam3 (junction adhesion molecule 3)
- Kalrn (kalirin, RhoGEF kinase)
- Manba (mannosidase, beta A, lysosomal)
- Mapk8ip3 (mitogen-activated protein kinase 8 interacting protein 3)
- Olig1 (oligodendrocyte transcription factor 1)
- Otc (ornithine transcarbamylase)
- Pten (phosphatase and tensin homolog)
- Ptpra (protein tyrosine phosphatase receptor type A)
- Sema3a (sema domain, immunoglobulin domain (Ig), short basic domain, secreted, (semaphorin) 3A)
- Tuba1a (tubulin, alpha 1A)
- Vcp (valosin containing protein)
- Zbtb20 (zinc finger and BTB domain containing 20)
